GO term: detection of biotic stimulus
Species: Bos taurus
Database: Gene Ontology annotations
Description: The series of events in which a biotic stimulus, one caused or produced by a living organism, is received and converted into a molecular signal.
Identifier: GO:0009595
Parent terms: is a response to biotic stimulus; is a detection of stimulus
Child terms with annotated genes: detection of cell density (5); detection of external biotic stimulus (15)
Aspect: biological process
Evidence codes: ISS sequence or structural similarity

Genes annotated directly (1):
- NLRP3 (NLR family pyrin domain containing 3): involved in, ISS

Further genes annotated to more specific terms (20):
- ATF2 (activating transcription factor 2)
- CLEC7A (C-type lectin domain containing 7A)
- FAP (fibroblast activation protein alpha)
- LATS2 (large tumor suppressor kinase 2)
- LBP (lipopolysaccharide binding protein)
- LY96 (lymphocyte antigen 96)
- NAIP (NLR family apoptosis inhibitory protein)
- NLRC4 (NLR family CARD domain containing 4)
- NOD1 (nucleotide binding oligomerization domain containing 1)
- NOD2 (nucleotide binding oligomerization domain containing 2)
- NR4A1 (nuclear receptor subfamily 4 group A member 1)
- PAK1 (p21 (RAC1) activated kinase 1)
- PGLYRP1 (peptidoglycan recognition protein 1)
- PGLYRP2 (peptidoglycan recognition protein 2)
- PGLYRP4 (peptidoglycan recognition protein 4)
- SCARB1 (scavenger receptor class B member 1)
- SMO (smoothened, frizzled class receptor)
- SSC5D (scavenger receptor cysteine rich family member with 5 domains)
- TLR4 (toll like receptor 4)
- TLR9 (toll like receptor 9)
